Kinase: MAPKAPK5 (MAPK activated protein kinase 5)
Species: Homo sapiens
Database: KEA3, PhosphoNetworks.rawKSI library
Content: substrates found on protein microarrays (PhosphoNetworks)

Substrates (231):
ETV7, UBE2N, UTP18, MXD1, RAB18, EIF4A3, ZBTB4, ANKS1A, EXOSC1, UBE2I, HPCA, ZNF765, TREX1, CSRP1, CCM2, BCL3, DAXX, HAGH, MATR3, CBFA2T3, SMAD4, MAGEB6, MAPK1, STK26, MEIS2,
ZNF34, MDM2, VAMP3, PRKACB, ASAP2, CSRP3, CAMK1D, RBM38, ARMC6, NFATC4, PSMA6, NUDT3, XPA, TRIP6, SRA1, IRF5, SMPX, TEAD3, PAGE4, UBE2A, NPM1, IRF3, CTTN, SSBP4, NUP133,
PITX1, ZNF692, LAS1L, NEUROD1, GEMIN2, KHNYN, SRRM3, CHEK1, ZMYM5, WDR45B, TFAM, HCLS1, KCNIP1, FAM110D, TERF2IP, ZNF410, UBE2K, MDM4, AKT3, DDX4, ZNF428, IL17B, UTP6, CCDC97, KCNIP4,
BFAR, ZNF25, LIG1, PHAX, CLK1, NUCLEOLIN, TRIM26, TSC22D4, TFPT, NOC2L, XRCC4, RBM12, GRHPR, ADAT1, TDP2, MYL12B, ASAP3, UBXN1, FOXN3, RXRG, ARAP1, C1orf94, ZDHHC11, SNUPN, TBX20,
GPBP1, KHDC4, ASCC1, SAFB2, NUP107, ARHGAP20, MDFI, EP400, GATA3, LZTFL1, RPA2, MCM7, SPEG, YY1, RCAN1, TBC1D22A, SARS1, RBM17, CSDE1, ZNF160, RIPK3, ZNF606, NCBP2, MT-CO1, PRKACA,
MAPK7, ZMYM3, LUZP1, POLR1D, VAMP4, KHDRBS2, CSDC2, ABI2, NRIP3, EIF4A2, CBL, ERCC6L, HHAT, MAPK12, ZNF503, CDK9, POLD4, RBM46, PRDM10, ZHX1, ACTL6B, RNF114, STUB1, PKNOX1, SUMO4,
SRXN1, DDX50, CHEK2, PSMC3, TIA1, SMYD5, UHMK1, SF3B4, LDOC1, SRSF1, RAD23B, ETF1, TRIP10, ZC3H7A, MLX, CIAO1, ZNF784, RUVBL1, DGCR8, MPP1, SPAG7, KLHL25, MAGEA9, SFMBT1, ZNF223,
CCNQ, BMX, FIP1L1, CAMKK1, ZBTB18, ZBTB44, ZCCHC9, MAPK8, RABL3, TRIM24, LRRFIP1, TRIM28, SCAPER, PPP1R13L, EIF4ENIF1, SLC4A1AP, PMS2P3, PDCD5, FGR, RET, R3HDM2, RUVBL2, CSAG2, CHGB, EXOSC3,
KCNIP2, AURKC, CNOT6, CRIP2, EIF4B, ZYX, YWHAH, ZBTB12, MBNL3, SSX3, SSX2, ETS1, RFC5, MEOX1, POP7, ATF6, ACAP2, ZBED1, EIF4H, GPBP1L1, CARHSP1, HNRNPK, PPIE, S100A11, MIS18BP1,
SND1, DUT, PTBP1, ALDOC, EXOSC5, ZIC4
